Organism: Xenopus tropicalis
Source: Alliance of Genome Resources disease annotations
Evidence codes: IEA electronic annotation

Associated genes (1):
- kcnt1 (potassium channel, sodium activated subfamily T, member 1): implicated via orthology, IEA based on KCNT1 (Hsa)

Disease: autosomal dominant nocturnal frontal lobe epilepsy 5
An autosomal dominant nocturnal frontal lobe epilepsy that has material basis in heterozygous mutation in the KCNT1 gene on chromosome 9q34.
Identifier: DOID:0060686
Synonyms: ENFL5; Epilepsy, Nocturnal Frontal Lobe, 5; Epilepsy, Nocturnal Frontal Lobe, Type 5
Parent terms: is a autosomal dominant nocturnal frontal lobe epilepsy
